Wolman Disease
Mus musculus, PathWhiz, Enrichment Map gene sets

Identifier: PW000487
Note: members projected from human orthologs

Genes (21):
- Acat2 (acetyl-Coenzyme A acetyltransferase 2)
- Cyp51 (cytochrome P450, family 51)
- Dhcr24 (24-dehydrocholesterol reductase)
- Ebp (EBP cholestenol delta-isomerase)
- Fdft1 (farnesyl diphosphate farnesyl transferase 1)
- Fdps (farnesyl diphosphate synthetase)
- Ggps1 (geranylgeranyl diphosphate synthase 1)
- Hmgcr (3-hydroxy-3-methylglutaryl-Coenzyme A reductase)
- Hsd17b7 (hydroxysteroid (17-beta) dehydrogenase 7)
- Idi1 (isopentenyl-diphosphate delta isomerase)
- Lipa (lipase A, lysosomal acid type)
- Lss (lanosterol synthase)
- Msmo1 (methylsterol monoxygenase 1)
- Mvd (mevalonate (diphospho) decarboxylase)
- Mvk (mevalonate kinase)
- Nsdhl (NAD(P) dependent steroid dehydrogenase-like)
- Pmvk (phosphomevalonate kinase)
- Sc5d (sterol-C5-desaturase)
- Soat1 (sterol O-acyltransferase 1)
- Sqle (squalene epoxidase)
- Tm7sf2 (transmembrane 7 superfamily member 2)
